# molybdopterin molybdotransferase activity

Organism: Drosophila melanogaster
Source: Gene Ontology annotations
Aspect: molecular function
Evidence codes: IBA biological aspect of ancestor; IEA electronic annotation; ISS sequence or structural similarity

Catalysis of the reaction adenylyl-molybdopterin + molybdate = molybdenum cofactor + AMP.

Genes annotated directly (1):
- cin (cinnamon): enables, IEA; ISS; IBA

Identifier: GO:0061599
Parent terms: is a transferase activity
